adult tracheal dorsal trunk
Drosophila melanogaster, Alliance of Genome Resources curated wild-type expression

Longitudinal tracheal branch of the adult, dorsal to the lateral trunk. It begins anteriorly as a backwards continuation of the first spiracular trachea. It joins the lateral trunk immediately behind the first thoracic spiracle. The dorsal trunk is very broad in diameter and sac-like (forming the parenteric air sac) until reaching the region of the fifth pair of spiracles. It then narrows, extending until abdominal segment 8. In the abdomen, it is connected to the lateral trunk in each segment by a long transverse connective. At the level of the second pair of spiracles, these connectives are much shorter and stouter. The right and left abdominal dorsal trunks of each segment are connected by a transverse dorsal commissure, or dorsal anastomose.

Identifier: FBbt:00003039
Parent terms: is a adult tracheal section; is a tracheal branch

Genes expressed here (1):
- Nach (nach): (adult stage, in situ reporter) PMID:12571352
